Pathway: Pterine Biosynthesis
Species: Rattus norvegicus
Database: PathWhiz, Enrichment Map gene sets
Identifier: PW000140
Note: members projected from human orthologs

Genes (8):
Pts, Akr1b1, Gch1, Dhfr, Gchfr, Qdpr, Cbr1, Spr
